# retinal ganglion cell axon guidance

Organism: Danio rerio
Source: ZFIN single-gene phenotypes, by affected structure or process
Aspect: biological process

The process in which the migration of an axon growth cone of a retinal ganglion cell (RGC) is directed to its target in the brain in response to a combination of attractive and repulsive cues.

Genes whose perturbation gives this phenotype (75):
- gdf6a (growth differentiation factor 6a): (disrupted) gdf6a<s327/s327>; s356tTg ZDB-PUB-090204-8; (disrupted) gdf6a<s327/s327> (TL) ZDB-PUB-051207-7; (process quality) gdf6a<s327/s327> ZDB-PUB-090204-8
- islr2 (immunoglobulin superfamily containing leucine rich repeat 2): (decreased process quality) islr2<sa82/sa82> ZDB-PUB-151024-9
- cdh11 (cadherin 11, type 2, OB-cadherin (osteoblast)): (process quality) WT + MO3-cdh11 ZDB-PUB-120117-23; (process quality) WT + MO1-cdh11 ZDB-PUB-120117-23; (process quality) WT + MO2-cdh11 ZDB-PUB-120117-23
- late: (quality) late<s551> ZDB-PUB-060503-2
- unm_tj256: (quality) unm_tj256<tj256> ZDB-PUB-060503-2
- walk: (disrupted) walk<s536> ZDB-PUB-051207-7
- unm_tv59z: (quality) unm_tv59z<tv59z> ZDB-PUB-060503-2; (process quality) unm_tv59z<tv59z/tv59z> ZDB-PUB-970210-36
- lhx2b (LIM homeobox 2b): (disrupted) lhx2b<tv42z/tv42z> ZDB-PUB-121220-30; (process quality) lhx2b<tv42z/tv42z> ZDB-PUB-970210-35; (quality) lhx2b<tv42z/tv42z> ZDB-PUB-060503-2
- shir: (delayed) shir<s362> ZDB-PUB-051207-7
- gna: (quality) gna<tc236z> ZDB-PUB-060503-2; (process quality) gna<tc236z/tc236z> ZDB-PUB-970210-36
- unm_ty77z: (quality) unm_ty77z<ty77z> ZDB-PUB-060503-2; (process quality) unm_ty77z<ty77z/ty77z> ZDB-PUB-970210-36
- slbp (stem-loop histone mRNA binding protein): (process quality) slbp<ty77e/ty77e> ZDB-PUB-190130-16; (disrupted) slbp<rw440/rw440> ZDB-PUB-140812-8
- unm_tc265y: (quality) unm_tc265y<tc265y> ZDB-PUB-060503-2; (process quality) unm_tc265y<tc265y/tc265y> ZDB-PUB-970210-36
- bluk: (quality) bluk<s582> ZDB-PUB-060503-2
- unm_tm46z: (quality) unm_tm46z<tm46z> ZDB-PUB-060503-2
- pax2a (paired box 2a): (process quality) pax2a<ty31a/ty31a> ZDB-PUB-970210-36; (process quality) pax2a<tm243a/tm243a> ZDB-PUB-970210-36; (quality) pax2a<ty22b/ty22b> ZDB-PUB-060503-2; 7 more
- ahi1 (Abelson helper integration site 1): (disrupted) AB + MO1-ahi1 ZDB-PUB-190406-12; (disrupted) AB + CRISPR1-ahi1 ZDB-PUB-190406-12
- cyfip2 (cytoplasmic FMR1 interacting protein 2): (process quality) cyfip2<tr230b/tr230b> ZDB-PUB-970210-36; (process quality) WT + MO1-cyfip2 ZDB-PUB-100614-35; (process quality) cyfip2<tr230b/tr230b> ZDB-PUB-100614-35; 5 more
- clew: (quality) clew<s567> ZDB-PUB-060503-2
- disp1 (dispatched RND transporter family member 1): (quality) disp1<th6/th6> ZDB-PUB-060503-2; (disrupted) disp1<tm15a/tm15a> ZDB-PUB-970210-11; (process quality) disp1<tm15a/tm15a> ZDB-PUB-970210-35; 16 more
- ptch2 (patched 2): (process quality) ptch2<tc294z/tc294z> ZDB-PUB-970210-35; (quality) ptch2<tc294z> ZDB-PUB-060503-2
- robo2 (roundabout, axon guidance receptor, homolog 2 (Drosophila)): (quality) robo2<te284/te284> ZDB-PUB-060503-2; (quality) robo2<te378> ZDB-PUB-060503-2; (process quality) robo2<te378/te378> ZDB-PUB-970210-35; 10 more
- woe: (process quality) woe<tr221z/tr221z> ZDB-PUB-970210-36; (quality) woe<tr221z> ZDB-PUB-060503-2
- unm_ty6z: (quality) unm_ty6z<ty6z> ZDB-PUB-060503-2
- mmp2 (matrix metallopeptidase 2): (disrupted) WT + MO2-mmp2 + MO5-tp53 ZDB-PUB-130125-14
- boc (BOC cell adhesion associated, oncogene regulated): (process quality) boc<ty54z/ty54z> ZDB-PUB-970210-35; (quality) boc<ty54z/ty54z> ZDB-PUB-060503-2; (process quality) boc<ty54z/ty54z> ZDB-PUB-101201-47; 1 more
- brek: (quality) brek<s574> ZDB-PUB-060503-2
- unm_tv56: (process quality) unm_tv56<tv56/tv56> ZDB-PUB-970210-36; (quality) unm_tv56<tv56> ZDB-PUB-060503-2
- dhv: (quality) dhv<mi144> ZDB-PUB-060503-2
- boj: (disrupted) boj<s307/s307> ZDB-PUB-051207-7
- mmp14a (matrix metallopeptidase 14a (membrane-inserted)): (disrupted) WT + MO4-mmp14a + MO5-tp53 ZDB-PUB-130125-14
- unm_tm147z: (quality) unm_tm147z<tm147z> ZDB-PUB-060503-2; (process quality) unm_tm147z<tm147z/tm147z> ZDB-PUB-970210-36
- kif5aa (kinesin family member 5A, a): (quality) kif5aa<s1614> ZDB-PUB-060503-2
- gli1 (GLI family zinc finger 1): (process quality) gli1<te370a/te370a> ZDB-PUB-970210-35; (process quality) gli1<ts269/ts269> ZDB-PUB-970210-35; (process quality) gli1<tm276b/tm276b> ZDB-PUB-970210-35; 6 more
- unm_tm43: (quality) unm_tm43<tm43> ZDB-PUB-060503-2
- unm_p32cqeg: (quality) unm_p32cqeg<p32cqeg> ZDB-PUB-060503-2
- cdh4 (cadherin 4, type 1, R-cadherin (retinal)): (disrupted) WT + MO2-cdh4 ZDB-PUB-050603-2; (disrupted) WT + MO1-cdh4 ZDB-PUB-050603-2
- gli2a (GLI family zinc finger 2a): (quality) gli2a<ty17a/ty17a> ZDB-PUB-060503-2; (disrupted) gli2a<ty17a/ty17a> ZDB-PUB-970210-13; (process quality) gli2a<ty17a/ty17a> ZDB-PUB-970210-35; 5 more
- cxcr4b (C-X-C motif chemokine receptor 4b): (quality) cxcr4b<t26035/t26035> ZDB-PUB-060503-2
- beyo: (quality) beyo<s578> ZDB-PUB-060503-2
- mich: (disrupted) mich<s314> ZDB-PUB-051207-7
- slc35b2 (solute carrier family 35 member B2): (process quality) slc35b2<to216z/to216z> ZDB-PUB-970210-36; (quality) slc35b2<to216z/to216z> ZDB-PUB-060503-2; (process quality) slc35b2<to216z/to216z> ZDB-PUB-970210-35
- slc17a6b (solute carrier family 17 member 6b): (quality) slc17a6b<tc257z/tc257z> ZDB-PUB-060503-2; (process quality) slc17a6b<tc257z/tc257z> ZDB-PUB-970210-36
- mycbp2 (MYC binding protein 2): (process quality) mycbp2<tn207b/tn207b> ZDB-PUB-970210-36; (process quality) mycbp2<ts208/ts208> ZDB-PUB-970210-35; (disrupted) mycbp2<th36b/th36b> ZDB-PUB-970210-33; 61 more
- tard: (quality) tard<s587> ZDB-PUB-060503-2
- top2b (DNA topoisomerase II beta): (disrupted) top2b<s380/s380>; s318tTg (TL) ZDB-PUB-110603-15; (disrupted) top2b<s380/s380>; s273tTg (TL) ZDB-PUB-110603-15; (disrupted) top2b<s380/s380> (TL) ZDB-PUB-110603-15; 1 more
- unm_tk48z: (quality) unm_tk48z<tk48z> ZDB-PUB-060503-2
- fuzz: (quality) fuzz<s531> ZDB-PUB-060503-2
- atoh7 (atonal bHLH transcription factor 7): (disrupted) zc7Tg + MO1-atoh7 ZDB-PUB-091030-1
- extl3 (exostosin like glycosyltransferase 3): (process quality) extl3<tm4/tm4> ZDB-PUB-970210-36; (quality) extl3<tg308c/tg308c> ZDB-PUB-060503-2; (quality) extl3<tm70g/tm70g> ZDB-PUB-060503-2; 23 more
- miss: (disrupted) miss<s522> ZDB-PUB-051207-7
- ddl: (quality) ddl<s563> ZDB-PUB-060503-2
- mio: (quality) mio<tm88z> ZDB-PUB-060503-2; (process quality) mio<tm88z/tm88z> ZDB-PUB-970210-36
- lama1 (laminin subunit alpha 1): (process quality) lama1<tc245a/tc245a> ZDB-PUB-970210-35; (quality) lama1<tf235/tf235> ZDB-PUB-060503-2; (quality) lama1<tp82/tp82> ZDB-PUB-060503-2; 28 more
- rb1 (retinoblastoma 1): (disrupted) rb1<te226a/te226a>; rw021Tg/+ ZDB-PUB-121206-46; (disrupted) rb1<te226a/+>; rb1<ty85d/+> ZDB-PUB-121206-46; (disrupted) rb1<te226a/te226a> ZDB-PUB-121206-46
- foxd1 (forkhead box D1): (decreased process quality) foxd1<cbm22/cbm22> ZDB-PUB-221216-25
- apc (APC regulator of WNT signaling pathway): (disrupted) apc<zf134/zf134> ZDB-PUB-090319-17
- adcy8 (adenylate cyclase 8 (brain)): (disrupted) WT + MO2-adcy8 ZDB-PUB-100601-16; (disrupted) WT + MO1-adcy8 ZDB-PUB-100601-16; (disrupted) WT + MO1-adcy8 + MO2-adcy8 ZDB-PUB-100601-16
- unm_tp32: (quality) unm_tp32<tp32> ZDB-PUB-060503-2; (process quality) unm_tp32<tp32/tp32> ZDB-PUB-970210-36
- alcamb (activated leukocyte cell adhesion molecule b): (disrupted) s356tTg + MO1-alcamb ZDB-PUB-090106-20
- cpsf1 (cleavage and polyadenylation specific factor 1): (decreased process quality) AB + MO5-cpsf1 ZDB-PUB-190129-9
- ndr2 (nodal-related 2): (disrupted) ndr2<tf219/tf219> ZDB-PUB-970210-11; (disrupted) ndr2<te262c/te262c> ZDB-PUB-970210-11
- dzip1 (DAZ interacting zinc finger protein 1): (process quality) dzip1<ts294e/ts294e> ZDB-PUB-970210-35; (disrupted) dzip1<ts294e/ts294e> ZDB-PUB-970210-11; (disrupted) dzip1<tm79a/tm79a> ZDB-PUB-970210-11; 1 more
- unm_tc38: (process quality) unm_tc38<tc38/tc38> ZDB-PUB-970210-36; (quality) unm_tc38<tc38> ZDB-PUB-060503-2
- brd: (quality) brd<tp41z/tp41z> ZDB-PUB-060503-2; (quality) brd<tc265z/tc265z> ZDB-PUB-060503-2; (quality) brd<tm46y/tm46y> ZDB-PUB-060503-2; 6 more
- exa: (disrupted) exa<s174> ZDB-PUB-051207-7
- unm_tm276y: (quality) unm_tm276y<tm276y> ZDB-PUB-060503-2
- shha (sonic hedgehog signaling molecule a): (disrupted) shha<tbq70/tbq70> ZDB-PUB-980729-15
- pigk (phosphatidylinositol glycan anchor biosynthesis, class K): (process quality) pigk<tt261/tt261> ZDB-PUB-970210-36; (process quality) pigk<tt261/tt261> ZDB-PUB-970210-34; (quality) pigk<tt261/tt261> ZDB-PUB-060503-2
- unm_ty31y: (quality) unm_ty31y<ty31y> ZDB-PUB-060503-2
- fgf19 (fibroblast growth factor 19): (disrupted) WT + MO1-fgf19 ZDB-PUB-071227-2
- col4a5 (collagen type IV alpha 5 chain): (process quality) col4a5<s510/s510>; s314tTg/+ ZDB-PUB-071118-25; (process quality) col4a5<s510/s510>; s311tTg; s314tTg ZDB-PUB-071118-25; (process quality) col4a5<s510/s510> ZDB-PUB-071118-25
- ext2 (exostosin glycosyltransferase 2): (quality) ext2<tw25e/tw25e> ZDB-PUB-060503-2; (process quality) ext2<tw25e/tw25e> ZDB-PUB-970210-35; (process quality) ext2<to79c/to79c> ZDB-PUB-970210-21; 9 more
- unm_tw3z: (quality) unm_tw3z<tw3z> ZDB-PUB-060503-2
- fgf8a (fibroblast growth factor 8a): (disrupted) fgf8a<ti282a/ti282a> ZDB-PUB-970210-11

Identifier: GO:0031290
Synonyms: retinal ganglion cell axon pathfinding
Parent terms: is a axon guidance
